Minor Salivary Gland - T-cells (cell type enriched in tissue)
Homo sapiens, Human Protein Atlas

Genes (82):
- ACAP1 (ArfGAP with coiled-coil, ankyrin repeat and PH domains 1)
- APOBEC3D (apolipoprotein B mRNA editing enzyme catalytic subunit 3D)
- APOBEC3H (apolipoprotein B mRNA editing enzyme catalytic subunit 3H)
- C11orf21 (chromosome 11 open reading frame 21)
- CAMK4 (calcium/calmodulin dependent protein kinase IV)
- CCL5 (C-C motif chemokine ligand 5)
- CD2 (CD2 molecule)
- CD226 (CD226 molecule)
- CD244 (CD244 molecule)
- CD247 (CD247 molecule)
- CD3D (CD3 delta subunit of T-cell receptor complex)
- CD3E (CD3 epsilon subunit of T-cell receptor complex)
- CD3G (CD3 gamma subunit of T-cell receptor complex)
- CD40LG (CD40 ligand)
- CD6 (CD6 molecule)
- CD69 (CD69 molecule)
- CD8A (CD8 subunit alpha)
- CD8B (CD8 subunit beta)
- CD96 (CD96 molecule)
- CST7 (cystatin F)
- CTLA4 (cytotoxic T-lymphocyte associated protein 4)
- DTHD1 (death domain containing 1)
- EOMES (eomesodermin)
- FASLG (Fas ligand)
- GBP5 (guanylate binding protein 5)
- GPR174 (G protein-coupled receptor 174)
- GZMA (granzyme A)
- GZMH (granzyme H)
- GZMK (granzyme K)
- GZMM (granzyme M)
- ICOS (inducible T cell costimulator)
- IL2RB (interleukin 2 receptor subunit beta)
- ITGAL (integrin subunit alpha L)
- ITK (IL2 inducible T cell kinase)
- KLRB1 (killer cell lectin like receptor B1)
- KLRC1 (killer cell lectin like receptor C1)
- KLRC2 (killer cell lectin like receptor C2)
- KLRC3 (killer cell lectin like receptor C3)
- KLRC4 (killer cell lectin like receptor C4)
- KLRD1 (killer cell lectin like receptor D1)
- KLRK1 (killer cell lectin like receptor K1)
- LCK (LCK proto-oncogene, Src family tyrosine kinase)
- LTB (lymphotoxin beta)
- NIBAN3 (niban apoptosis regulator 3)
- NKG7 (natural killer cell granule protein 7)
- NLRC3 (NLR family CARD domain containing 3)
- PBX4 (PBX homeobox 4)
- PRF1 (perforin 1)
- PYHIN1 (pyrin and HIN domain family member 1)
- RASAL3 (RAS protein activator like 3)
- SAMD3 (sterile alpha motif domain containing 3)
- SCML4 (Scm polycomb group protein like 4)
- SH2D1A (SH2 domain containing 1A)
- SH2D2A (SH2 domain containing 2A)
- SIRPG (signal regulatory protein gamma)
- SLA2 (Src like adaptor 2)
- SLFN12L (schlafen family member 12 like)
- SPOCK2 (SPARC (osteonectin), cwcv and kazal like domains proteoglycan 2)
- STAT4 (signal transducer and activator of transcription 4)
- TBC1D10C (TBC1 domain family member 10C)
- TBX21 (T-box transcription factor 21)
- THEMIS (thymocyte selection associated)
- TIGIT (T cell immunoreceptor with Ig and ITIM domains)
- TMC8 (transmembrane channel like 8)
- TRAC (T cell receptor alpha constant)
- TRAF3IP3 (TRAF3 interacting protein 3)
- TRAT1 (T cell receptor associated transmembrane adaptor 1)
- TRAV12-2 (T cell receptor alpha variable 12-2)
- TRAV13-1 (T cell receptor alpha variable 13-1)
- TRAV4 (T cell receptor alpha variable 4)
- TRAV8-2 (T cell receptor alpha variable 8-2)
- TRAV8-3 (T cell receptor alpha variable 8-3)
- TRBC1 (T cell receptor beta constant 1)
- TRBC2 (T cell receptor beta constant 2)
- TRBV20-1 (T cell receptor beta variable 20-1)
- TRGC2 (T cell receptor gamma constant 2)
- TTC24 (tetratricopeptide repeat domain 24)
- UBASH3A (ubiquitin associated and SH3 domain containing A)
- XCL1 (X-C motif chemokine ligand 1)
- ZAP70 (zeta chain of T cell receptor associated protein kinase 70)
- ZNF80 (zinc finger protein 80)
- ZNF831 (zinc finger protein 831)
